TAL1 (TAL bHLH transcription factor 1, erythroid differentiation factor) (part 9 of 10)
Homo sapiens, GTRD 20.06

Method: at least one ChIP-seq meta-cluster of the factor in the promoter, -1000 to +100 bp from the transcription start site

Bound genes, continued:
CDH26, ENSG00000253100, MXD1, LINC00863, LMTK2, SCOC, DCDC1, AL161668.1, CDHR4, AC016737.2, RB1, PAICSP2, ENSG00000280163, LHPP, LTBP3, ENSG00000260545, RNU6-92P, TMEM205, ENSG00000269588, CHRNB4, UFM1, PLEKHO2, LINC02984, MIR103A2, SPACA6,
RSPO1, HLCS-AS1, LOC124900193, KHDC1, ENSG00000273345, C20orf202, WDR62, ANLN, TTPAL, RPS20P20, NR6A1, LINC02090, ENSG00000236751, ENSG00000282995, FUS, ZNRF2, RPS2P10, HNRNPA1P70, SRPX2, SLC47A1P1, NT5C3A, CCN6, VAMP2, ATOSB, AC005840.2,
ENSG00000274798, CYB561D2, GRM5, ABL2, LINC02232, ABCA8, MOK, ZBTB32, LOC112267992, MRPL28, ATP5F1BP1, RNA5SP373, ENSG00000263369, SNORA73A, LINC01550, VIRMA, ENSG00000267022, HRH3, LINC02352, ENSG00000229918, AC008164.1, MIR4434, AL589642.2, POU3F1, PURB,
FNDC4, ENSG00000253072, AC004854.2, ANKHD1-EIF4EBP3, LOC124904695, ENSG00000230910, ZSCAN30, CA15P1, SPATS1, AC034238.2, ENSG00000267532, PPP1R26, AC073508.3, MATK, AL136376.1, PRKAR2A-AS1, DNM1P17, SLC38A6, BCAS4, ZFP57, SAXO3, LSM14B, ENSG00000280417, IGFBP7, MAIP1,
SLC25A3P1, FBXO10, ENSG00000200084, KDM4D, ENSG00000229723, SACK1D, AC107373.2, MRPL19, CXCR4, AC139100.2, ZDHHC11B, LOC105371899, ENSG00000260774, ENSG00000231906, CACNB3, SUCO, PI4K2B, PLCL1, PDC, AL355075.3, METTL4, PLA2G2C, MGAT4C, RHEX, MTND5P20,
LEPR, ASB13, ENSG00000261242, MAST1, ZNF26, NDUFB4P10, ENSG00000215493, AC145207.7, ENSG00000254610, ATP2B2-IT1, C3orf80, PELO, FEM1B, ALPL, KIAA1958, ZNF273, SEC11C, TRBV30, SINHCAF, ENSG00000227118, RNU6-850P, PTPRCAP, RPS8, NCAPH2, EGR1,
SNRPGP16, TMA7, CEACAM1, IRGQ, SLC25A48, ZNF528, EPB41L4A, RNU6-800P, AC005972.3, CLBA1, CGAS, TMEM8B, SLC16A7, CEACAMP7, SSU72L6, MTATP6P2, RN7SL575P, LOC105374042, EFHD2, TRBV20-1, AC139149.1, WAPL-DT, SNX29P2, AKAP1, RNU6-1276P,
PABPC4, CEP76, LAMP2, ENSG00000261823, EFCAB5, PRSS27, ENSG00000231331, SDK1, SEC23A-AS1, DRGX, EPM2A, ENSG00000249206, ENSG00000253875, ENSG00000279340, AL135818.1, DPRXP6, RN7SL117P, ENSG00000183308, LEMD1, GCDH, PCOLCE, Metazoa_SRP, FBXW11, HNRNPD, KIAA0513,
UTP4, GAR1, TNK1, AC008652.1, CHILL1, H6PD, ENSG00000275948, KCNC1, ENSG00000229064, RUVBL1-AS1, ENSG00000241353, VRK1, RDUR, QNG1, MTMR10, ENSG00000257839, AP005264.1, PPM1D, H3C7, EVX1-AS, KLHDC7B, ENSG00000235685, AC008686.1, ARHGAP4, ENSG00000256083,
ENSG00000253653, DNAJC15, AC242426.3, ENSG00000265352, MIR130AHG, ENSG00000233483, TMEM74B, GIPC1, HGS, C11orf68, PIK3R3, CNOT10, ENSG00000215878, DACT3-AS1, PLEKHG2, LINC01366, CISD3, AC092567.1, ZSCAN20, LOC124900455, HINT2, POLR3F, ZNRF1, EXD1, MAGEL2,
SLAMF9, LOC780529, RPS6KA5, IGDCC4, NBEAP2, AL049870.3, NYAP1, RPS15AP26, MID1IP1, EVPLL, DNAH12, ENSG00000242634, RN7SL288P, LINC01931, ZNF391, SH3BGRL3, TOR3A, RING1, KLHL27, LINC02734, HSPE1P19, CD84, PRKACA, ENSG00000260123, SOCS1,
CPT1C, STIMATE, MGLL, GUCY2GP, ZNF516, ENSG00000279859, AF001548.1, ZBTB20, RTBDN, SLC27A6, LMNA, ATAT1, SCAND3, CLDN20, CHGA, ENSG00000234801, KCNIP4, CACNB2, AC100835.1, DDX51, ARHGEF7, CR1, CENPT, MED15, NT5DC4,
IGHV1-69, SLC1A2, FBXO46, LOC100421343, SNHG33, HIBADH, ENSG00000241439, MIR7850, CAPZA1, AC090607.5, ENSG00000280032, ENSG00000278865, ENSG00000230690, CTSC, LOC101927608, STAP1, LINC02524, AFDN, GSTO3P, RUVBL1, HMGN1P12, AC144450.1, EXD3, LINC01260, PACC1,
LOC732229, AL121988.1, LDLRAD4-AS1, AC010333.3, GLG1, AC136475.3, AARSD1, RNA5SP158, ENSG00000257624, ADGRF3, RNF150, GATB, PLA2G4E, AC010761.6, LDHA, IGHJ6, NAV2-AS3, TMEM71, AC108681.1, SND1-IT1, ZMYM1, NADK2, LYSMD3, LPGAT1, LINC01816,
ENSG00000260170, ENSG00000232118, AL137060.3, TPGS2, OSMR, PIM2, LINC02554, MIR599, C15orf62, HNRNPDL, CXXC1, NR2F6, GSDMD, ENSG00000265125, RNF157-AS1, ENSG00000234060, DCUN1D5, GNAQ, ENSG00000259826, ENSG00000235804, APOBEC3B, PPEF1, ENSG00000259595, AC090922.1, RPLP1P13,
NSG2, MFAP3, BPNT2P1, ENSG00000242411, AL592295.4, PPIAP69, WDR59, PIN4, DDX19A-DT, STXBP5, ENSG00000228519, ZNF236, ENSG00000273272, DNER, CABP1-DT, ENSG00000241627, CAMK1D, TRPC6, SLC1A6, MIR26B, FADS3, GPR180, SH3KBP1, ST8SIA5, ARHGEF38,
RPRD1A, DSP-AS1, NELL2, TRIM62, RPL36P8, ZDHHC20, TMEM267, CAV1, NCAPG, LINC02851, RBM4, LOC124904048, KLHDC4, AGTRAP, EXOC2, LZTR1, MIR193A, LOC105372480, AMMECR1L, ZNF705A, ZNF502, ENSG00000237606, PTPRS, ENSG00000277602, POLI,
MHENCR, NRXN3, RNU4ATAC15P, GLB1L3, AC006237.1, ENSG00000239969, OGDH, AC078962.3, ELOA2, SKIL, ENSG00000226366, PKIB, ENSG00000174680, CLGN, ADGRL4, TMED1, ENSG00000257953, WNT9B, ENSG00000229386, PRDM5, PBLD, AC021739.5, RNASEK-C17orf49, NIPA1, ENSG00000268889,
KCND1, BZW2, TRIM38, MIR6769A, MED22, ACSBG2, ENSG00000260159, ENSG00000273586, TGFB1I1, ENSG00000251137, ACSS1, ENSG00000213352, NPY, METTL14, BECN1, LOC105372738, COX7B, CAMP, ABHD1, KGD4, MARK2, PRR15, AAGAB, ENSG00000283580, AC023389.1,
AC027243.1, C1orf210, PCBD2, LINC01152, AC068196.1, RTN4IP1, ENSG00000258285, TRAPPC12, ADGRG7, NPW, EGILA, CHCHD2, LOC100420880, NARF, SHH, CASP2, UBE2K, FAM135A-AS1, IL13RA1, SLC38A4, LIN7C, ENSG00000243744, COX6C, HSPE1-MOB4, RMI1,
FNTA, HYI-AS1, RNU6-466P, FAM78A, MYH7B, ENSG00000223519, ZNF543, FAM184A, MIR548AR, P2RY10, AP001442.1, GTPBP2, LMTK3, SALRNA2, EXOC7, ZNF665, NARS2, ENSG00000271443, ATP6V1G1P4, ENSG00000232701, AL392089.1, TMEM132E-DT, AC007403.1, SLC30A8, AC008770.3,
AC091163.1, ZNF717, ACTMAP, AC113133.1, DKK4, AASDHPPT, ZNF610, AC098850.2, LRRN4, PDCD1LG2, ENSG00000254454, MARCO, ENSG00000235901, ZFP69, AC005342.2, ENSG00000248092, TAOK1, WRAP53, TRBV10-2, TBC1D12, YOD1, MAPK13, SDR39U1, GSX2, NCS1,
RPL27P9, YBX2, AC012358.3, RPS2P54, DAZAP2, CNTN1, CCDC137, COPS2, PLCB1-IT1, TMEM138, ENSG00000262352, RNU6-830P, AC005280.1, MIR3934, CHSY1, ENSG00000269921, ENSG00000279660, SLC41A1, MUS81, ANAPC1, TZMP1, ENSG00000235930, ZFAND2B, SLFNL1-AS1, CACNA1A,
FHL1P1, AP001453.2, ENSG00000226005, LINC03002, EXOC1, PTGER4, ENSG00000226520, CLUHP6, AC032019.1, RNU6-620P, SERTAD3, ENSG00000250929, TTC33, NUP43, SCAMP4, ENSG00000253477, UQCR11, CD276, TENT5C, ENSG00000273297, NDUFAB1, ENSG00000273536, LOC100132857, GTF3C6, VDAC2,
HSD17B7, CCDC32, CFAP251, R3HDML-AS1, ACOT9, XPNPEP1, EID2, NEUROD1, MIR4428, ENSG00000260347, MAPKAPK3, BNC1, ACADSB, ENSG00000259196, TWIST1, RPL6P21, MTND5P11, AC092868.2, ENSG00000270993, FBXO41, ENSG00000236869, NOP2, MIR4706, LOC645967, UBE2W,
AL136131.3, AL357033.1, ENSG00000273025, CTNNA2, ZBED11, MIR345, RN7SL481P, MRPL48, AC108488.1, ZNF843, UBALD2, KIF1B, ENSG00000215571, ENSG00000254780, CATIP-AS1, ADAMTS4, SDHAF3, ENSG00000270090, BEAN1-AS1, SND1, ABHD15, AC026979.3, POU4F1, AP001062.1, RAMP2,
RGL1, PLEKHG1, MICA-AS1, ZNF570, LOXL1-AS1, JAM3, SERINC1, LINC02907, ENSG00000257341, MEFV, LOC102723324, INPP5F, NKIRAS2, STX4, UBE2Q2, ZGPAT, MIR5590, EXT2, IFNGR1, SNHG28, ENSG00000256171, GMPPB, PUM1, FOXP2, ARHGEF25,
AC021422.1, ILDR2, CA10, CREG2, RILPL1, ZNF460-AS1, ZSCAN22, LRRC20, WSCD1, SH2D7, ENSG00000255730, SLC32A1, PFDN5, AL137856.1, ENSG00000214646, MRPS25, KPNA5, KTN1, G3BP2, ENSG00000230046, RNVU1-23, ELN, COX14, TNNI3, GPS2P2,
GLTPD2, NOA1, ENSG00000280211, ENSG00000267203, SNORD96B, ENSG00000267228, VOPP1, POGLUT2, RWDD2A, ENSG00000275673, TTLL7-IT1, SYNC, GOLPH3L, SERPINB9, ENSG00000273106, TMPRSS6, OLIG1, C6orf89, EFCAB7, VWA2, RNU6-742P, DNPH1, SUPT3H, PILRB, RN7SL280P,
CBX4, ANTXR2, ENSG00000272407, ATP5MF-PTCD1, AC093702.1, MIR4740, GPT2, CHEK1, RNU6-1300P, RGS19, TPTE2-AS1, JPH3, TBCCD1, ENSG00000215353, MTR, ZNF396, PGBD3P1, LOC124900414, ENSG00000232555, MIR181A1, NETO2, PQBP1, WDR17, VDAC1P13, MMD,
ZNF282, ATG16L1, ENSG00000255508, SAMHD1, ENSG00000279641, ENSG00000229228, QSOX1, IGHMBP2, ENSG00000278482, AL353150.1, DHDH, MIR34AHG, AC009093.2, RNU6-732P, EVI5L, ZSCAN31, GPSM2, FAAP20, COXFA4L3, KRTAP10-3, TOP2A, SNCG, ANKRD36, AP000864.1, RER1,
ENSG00000225427, ENSG00000235237, ZNF430, DNAAF6, ETFBKMT, NPAS1, AC091132.2, ENSG00000269388, LINC01317, HIVEP1, RIDAP1, RN7SKP220, AC104461.1, PAX9, MIR6856, AC022367.1, HMX3, ENSG00000225745, ENSG00000234636, BEX1, AL583722.1, MIR302D, LAMTOR1, ENSG00000236386, GSPT1,
LRBA, ENSG00000269026, RNASE4, BOD1L2, DENND6A-DT, SLC25A14, ENSG00000260233, ENSG00000260031, HEATR5A-DT, MIR548BA, MAP2K2, ENSG00000249031, ENSG00000273472, PLPP3, LINC00486, TAB3, FAIM2, ENSG00000254367, AC123595.2, AC083801.2, OASL, ENSG00000250602, UNC13B, AC006116.9, ENSG00000266448,
RPL26P29, CD81-AS1, DDIAS, SLC4A10, TRIM4, TP53INP2, AC012456.2, HNRNPUL2-BSCL2, ZNF587B, ENSG00000235052, SMG6, ARMC5, ENSG00000229407, IGLV10-54, BRD10, TIGD1, GRIA2, PTPRB, AC019193.2, ENSG00000270605, AC008738.3, RPL17P4, ETV4, CCDC93, ENSG00000230585,
UCP3, SACK1A, RNU7-105P, IFT38, ANKRD55, AC092435.1, PDZK1IP1, SMIM3, DRAP1, RTL1, LINC03018, CWF19L2, FKTN-AS1, NCKAP5L, ENSG00000270896, ENSG00000232412, LY6S-AS1, ENSG00000260571, ARHGAP40, ST13, NPDC1, PGPEP1, ZDHHC24, ABL1, SMIM43,
VSTM2B-DT, LOC105372710, ENSG00000253688, CCDC185, POLH, REEP6, L3HYPDH, AC138028.5, PPBPP2, ENSG00000253971, AC004466.2, BGLT3, AC016396.2, CTPS2, BX072579.2, MYORG, IRF4, FAM219A, RTL8A, ENSG00000236172, LOC100422685, ARHGAP12, ZNF829, CERCAM, LINC00365,
AC064836.2, LRP2BP, AC008572.1, FLI1, PPM1K, SCAT8, ENSG00000280215, ENSG00000254851, ICAM2, LINC01259, SERTAD4, SIGLEC15, TPBGL, SNX8, IER5L, LINC01695, SLC16A6, BTBD6, RNU4-15P, LINC00207, ENSG00000229970, NUDT16, CAP1P2, ENSG00000243058, CEP295,
STARD4-AS1, SPOCK1, ENSG00000224584, AC011498.1, AC005342.1, MTCO3P21, SLC22A13, SPPL2B, PTPN23-DT, RNF135, SLC2A9-AS1, ENSG00000231304, TF, ENSG00000280554, ENSG00000273851, RPL3, MIR762HG, NUDT9, RAMACL, AP000640.1, BIRC2, LINC01451, ENSG00000261054, ENSG00000280238, SLC17A3,
LRRCC1, HNF1A, ENSG00000283328, ITPRID2, LOC101929408, ROBO4, IGF2BP3, CMTM7, LINC02015, PABPC4-AS1, ZBTB48, SPINK13, RN7SL688P, DBNDD2, CNOT4, ENSG00000268751, AXIN2, ARF6, MIR216A, MTHFD2, AC013714.1, RMND5B, MIPEP, ABCC8, ENSG00000267268,
ENSG00000261423, PLCD3, CLXN, ENSG00000249368, LINC00528, ANAPC11, SNORA18, DEFB134, ENSG00000267375, AC087362.1, ENSG00000257199, GFOD1, MIR4483, METTL18, CNOT1, PIP5K1B, KMT5C, HIST1H3C, FGFR3, AL158211.4, EIF4H, ZNF771, EXOC6, AC113391.1, EHD4,
ENSG00000272387, PPIA, TP53BP2, ZFP36L1, HAR1B, ENSG00000226054, ENSG00000280088, AC011483.1, ENSG00000278880, AC006026.3, MTND6P18, TMEM9, ENSG00000266933, PRF1, RORA, ENSG00000269961, MIMS2, RRP8, DAB2, SAXO2, SMAD7, ASGR2, SLC30A6-DT, ENSG00000279807, MAP3K4,
EPGN, LINC02274, C7orf25, TAGAP, AC104135.1, TMEM115, SERINC3, SRPK3, RNU6-564P, ZFTRAF1, NOVA2, ENSG00000215478, AC111170.2, LINC01646, DMRTA2, KCNK13, BCL7C, PIH1D2, MTNAP1, SNORD45B, PCSK1, DCLRE1A, RPS11, PPP1R13L, SLIT1,
TMEM59L, LNCOG, RBL1, MPP3, ATL2, ANKRD36C, PLCB2, BID, POGLUT1, LINC00567, WDR33, ENSG00000280233, INKA1, GPR146, SPRY1, AP002340.1, MIR6853, LOC105369167, ANO7, RXYLT1, CAPZA2, BPNT2, ZNF692-DT, ENSG00000259080, LZIC,
AC008443.4, AL357054.4, RAB22A, AL590867.1, SPRED3, TMEM52, ENSG00000262031, ENSG00000240063, PDCD4, MPLKIP, GNG10, OR4N2, CD83, MIR4661, PAQR3, AL121904.1, LINC01776, PES1, GPR37, NXF1, AL162253.1, CHD7, SLC14A2, IGSF10, THUMPD3-AS1,
STUB1-DT, PPP1R37, SNORA55, ENSG00000272677, DNAJB9, VPS26A, NVL, LINC01014, FLRT3, ENSG00000259021, RPL13P12, ENSG00000277108, LOC105377862, ECEL1P2, ENSG00000004866, FKBP8, MARCHF5, SLC33A1, EDF1, GNS, JARID2, ENSG00000224031, ENSG00000280175, ENSG00000282413, ALG1L9P,
RN7SL101P, SAMD14, GNAZ, RN7SKP123, MIR181D, AC015878.2, NRAD1, ENSG00000229805, CCSER1, TBC1D32, ENSG00000256594, ARL4C, ENSG00000279036, AC009163.1, ENSG00000283366, MNAT1, NUMBL, DNAJB6, AC018552.3, MAN2C1, MDP1, CSKMT, PRMT5, ENSG00000249141, RNU6-316P,
UCN, AC093010.2, PLPBP, SCAMP1-AS1, AAMDC, ENSG00000248925, RNASEL, RNA5SP82, LOC124900182, ATP11B, MIR6759, GON4L, NYNRIN, VPS28, GREB1L-AS1, SLC1A4, ERCC6L, ST6GAL1, NTAN1, ALKBH8, CFL2, ENSG00000253213, KXD1, TNPO2, UQCC1,
AC079070.1, MBTPS2, ADPRH, AC080129.1, AC027449.1, LEMD2, AC027018.1, ENSG00000280028, AC008581.1, CYB5D1, NAP1L5, SLC25A36, CEP85L, VANGL2, ENSG00000237382, LOC124904983, DBN1, IGHD2-2, PSCA, MRPL47, CUZD1, GH1, AP003068.3, ENSG00000277981, LERFS,
ENSG00000270945, MTCH2P3, PMVK, MRAS, SLC24A3, AC092120.1, CIP2A, ADAMTS7P4, SLC22A20P, SMAP1, SNORA64, RPSAP31, ZNF260, MIR4424, DPY19L2P5, ECI2, HIPK2, SLC66A1, FKBP5, COLQ, ACTL6A, AC018553.1, TRD-AS1, FNDC1-IT1, ABRAXAS1,
ENSG00000188280, LURAP1L-AS1, DERA, UBE2D3, SEPTIN7P6, AL139384.2, ENSG00000256353, ZMYND11, KLC3, STK32B, RNVU1-3, SENP1, PBX1-AS1, EMX1, AL161772.1, GAPDHP47, AC079988.1, TRAV12-2, CSNK1G3, CFAP20, RNU5E-1, EIF2S1, TBC1D30, TMEM25, LINC03021,
FMO9P, AC016229.2, LPIN3, OSBPL11, ITGB1-DT, NALF1, ENSG00000232362, ENSG00000254150, LINC02140, AC009948.3, IBA57-DT, AC079766.1, ENSG00000267280, ENSG00000251360, PSMD10, ENSG00000267360, LINC02028, ZNF169, JAG1, CHIC2, OR7E14P, CROT, DDX56, USP2-AS1, ENPP4,
HMCN2, RAB34, ENSG00000235945, CD207, EIF4EBP3, ENSG00000279446, PCSK2, ARMC2, HAS3, ENSG00000277524, GLT8D2, AL138762.1, AF038458.2, OR4D5, AC083900.1, ENSG00000250538, EPRS1, NEMP2-DT, AGL, G6PD, AC137630.3, OPLAH, CFB, PTPN14, ALDH6A1,
LYPLA1, ENSG00000258989, ENSG00000280091, HIF1AN, F8, RPA3, ZC3H18, ADORA2A-AS1, ENSG00000257345, ECH1, ENSG00000283040, ENSG00000259609, C1orf21, RNU1-91P, ENSG00000266473, MYH16, ENSG00000228175, CFL1, ENSG00000176933, TADA2B, LIPA, WASHC5, FOXJ1, ADAT2, NOTCH1,
PIGQ, TCP10L, SNX4, RNU6-1301P, VMAC, LOC124900320, ENSG00000233975, CD3D, YLPM1, NKTR, ITGB8-AS1, ENSG00000229207, CARM1, STEAP3, AC022007.1, AL109923.1, ALG2, ADRA2B, AC005332.6, AC093503.1, TRIM39-RPP21, ENSG00000269469, SRCAP-AS1, AC005856.1, ZNF628,
LOC105371240, NET1, PPP1R3F, ENSG00000273331, NTNG2, MAP3K19, ENSG00000226183, ENSG00000255401, ZFYVE26, ENSG00000230492, ENSG00000236813, WDR64, HHIP, TROAP, PDE2A, IGFL4, FA2H, PRKAR2A, CDC42EP1, ENSG00000236939, GPR160, IL2RA, PLD4, AC008738.6, OXA1L,
RAET1G, BICDL2, DICER1-AS1, AL161757.5, MAML1, CXCL5, UBE2O, AFAP1, MANBAL, LRRD1, GRASLND, JARID2-AS1, ENSG00000270607, ENSG00000233703, TRBV6-6, FAM86C1P, NSUN3, RNU105C, HUS1, CABP7-DT, TSTD1, ENSG00000249017, RANGAP1, LINC02043, CDC73,
PTPRK, TTC39A, AP001107.3, MIR320A, LOC124900334, C12orf57, SNTA1, SETDB2, ENSG00000223951, ENSG00000229931, CYKILR, RNU6-878P, LOXL2, AC087752.3, AC084291.1, FAM86FP, PLEKHJ1, LOC124904039, ENSG00000253667, ENSG00000267980, AC009495.3, CYP2E1, AZIN2, CTNND2, AC112211.1,
MED17, AP003476.1, DBR1, AMER3, AC090502.2, NFE2L1, JDP2, TRAIP, VAMP8, CSDE1, AC025465.1, MIR4692, MPV17, ENSG00000249207, ATG12, ENSG00000164393, AL109933.1, LINC01359, ENSG00000257228, AC011005.4, THEMIS2, ENSG00000250417, EMC3, ENSG00000280010, FOXN1,
SIPA1L3, MAP4K3-DT, HCG20, OR4K15, MOCS2, ZFP2, TMCO4, AHSP, KRT19, MNMIP1, TMEM260, LOC100132834, NRGN, DENND2D, SPRY4, ANK2, ENSG00000188223, ENSG00000279205, LOC102467226, FO704657.1, TGOLN2, CFAP418-AS1, IPO7, AC087392.3, ANAPC4,
AL391422.3, MTCO3P13, ABITRAM, NPRL3, BMS1, ENSG00000253695, LAYN, LINC01770, ENSG00000268053, AC105227.1, ARHGAP22, GRID2IP, SERPINA10, SF3B6, USP17L18, ENSG00000256282, WWP1, LOC124902108, TAPT1-AS1, ENSG00000233820, ENSG00000280357, TTYH3, COL22A1, ENSG00000270507, ENSG00000277782,
RPL7AP40, NUCB2, LINC03040, MYO19, CORIN, FAM131C, POLR3B, LDB1, HSH2D, PLPPR3, LRRK1, AC010719.1, ERP29, ENSG00000261575, AC013726.1, RASD1, REN, FAU, LOC93429, ENSG00000264488, GLB1, THEMIS, RAD18, ELAVL4, MAP1LC3B2,
ELOC, CASTOR1, YWHAQP5, PIR, HDAC2, PTPN11, LCN12, H2BC14, ENSG00000241499, AC087289.1, AC008277.1, B3GAT1, LCMT1, PDE5A, ENSG00000279243, EXTL1, SPATS2, ENSG00000224066, MANEALP1, TFDP1, RN7SKP4, MTND4LP16, LINC01121, Z82214.1, CYTH3,
HNRNPA3P10, A2MP1, KLHDC1, MMS19, LOC105374796, AL031848.2, FBH1, NDUFB2-AS1, TMEM175, MMAB, HNRNPR, USP38, AL357078.1, ENSG00000250258, NOL6, NEDD8, ENSG00000237775, LINC01589, SNRPFP3, TRAJ30, NOL3, PPFIA2, NAIF1, ENSG00000254064, NEDD1,
ENSG00000133808, OXLD1, GCSH, LINC02752, TRIM46, HEXB, GALNT18, GNG5, LINC00460, AC020910.5, TRAV38-2DV8, C1QTNF5, LINC01985, POLR1H, ENSG00000279840, ENSG00000250485, PPP6C, ZNF124, SPSB1, DMAC2, SLITRK3, ENSG00000253633, AC116021.1, SEC22C, RHOF,
PIP5K1A, TIMM17B, PRR14, DNMBP-AS1, USP36, AC004470.1, TMEM167A, CAPN7, ENSG00000272274, ERF, ENSG00000250655, ENSG00000205312, ZNF85, CYB5D2, ENSG00000217631, AC016949.1, AC006305.2, SNORD114-5, ST13P9, ATP6V0D1, MORN5, SAMD4A, SPATA32, ABCB7, MLX,
LOC100419293, AL645941.1, PSMD3, AL357673.2, ENSG00000238259, PRC1, SSU72-AS1, ENSG00000283208, ENSG00000279686, ARHGAP42-AS1, NUCB1, STRA8, MSMP, ENSG00000276690, TOP1MT, WDR70, ZNF511, AL355075.4, TMCC1-DT, OPALIN, DOCK4, AL008721.2, ENSG00000269646, ZNF48, ZNF346,
EREG, IQSEC3P3, VAV3-AS1, ENSG00000157306, FRG1, AMZ2, ENSG00000249266, AC091564.5, LOC100421658, TENT5A, SACK1F, ENSG00000278404, ENSG00000235734, ENSG00000213560, SOX13, STRN, ENSG00000258086, TTLL3, AC104472.1, PTPRC-AS1, JADE3, AC010205.1, FSTL1, THBS3, ZFPM1-AS1,
SLC5A11, MAVS, ENSG00000281126, CAPS2, POLG, CAPZA3, LINC00376, ENSG00000279573, MIR99AHG, ENSG00000241907, ABI3, ANGPT2, SNORA65, UAP1, ENSG00000268364, SRGAP2, ENSG00000249606, GP5, EARS2, GABARAP, ENDOG, VXN, ENSG00000270316, NEDD9, AL731537.2,
RPL4P5, ENSG00000255115, ENSG00000280139, HSBP1, ZDHHC21, ENSG00000228825, PANX3, NME7, ENSG00000230914, KIF21A, PM20D2, RTN3, AC084756.1, RPLP2P4, AC107884.2, LOC100128079, OIP5-AS1, PCAT19, TRIP4, CCDC186, LOC101927993, ENSG00000105889, AL592430.1, CYTL1, RN7SKP192,
ENSG00000227671, HOXC10, STX16, ENSG00000254562, RAP1B, ENSG00000224366, EEF1AKMT3, CYP51A1-AS1, FAM120AOS, ELOVL2-AS1, ENSG00000270761, ENSG00000267340, ANP32E, AL022313.2, SLC17A6, VAV2, CXCL11, ENSG00000145979, LOC124905266, ENSG00000280283, RNA5SP362, HRGP1, LSM1, DHRS4, CT66,
ZNF697, AL513165.1, LOC101929609, ATG10, AC120498.6, AC007250.1, TTI2, ZC3H7A, AC005392.1, RABL6, ACSBG1, KCNA5, POP7, RPS25P7, DDX52, SERINC4, ZNF532, NADSYN1, FANCI, HNRNPUL2, ENSG00000256720, AC002511.1, GTF2E1, ATP13A2, C7,
RN7SL647P, ENSG00000229237, GNPTAB, ZNF28, ENSG00000277119, IL2RB, IQGAP1, ENSG00000224713, FAM120A, ENSG00000232734, UBE2V1, LINC02160, SEPTIN2, MUC1, RAB7B, MRPS17, CTHRC1, CD55, ENSG00000156273, AC079414.1, MIR4515, RNU1-142P, MDN1, NUDT19, TUBGCP4,
SRFBP1, ENSG00000237643, GAPDHP34, FRMD6-AS1, LOC100288073, CLASP1, SMPD4BP, GNG12-AS1, MT-TN, ENSG00000274922, ALDH1A3-AS1, ARFRP1, PRR12, LINC00937, BCAP29, RPL7AP37, ENSG00000235491, BPGM, MEGF11, LOC124904535, PLCXD1, ZNF749, AGK, ENSG00000225205, RPS27A,
MIR142HG, AL513320.1, CARD10, NUDT5, RN7SKP273, SGPP1, TSEN2, PDSS1, GMFG, CHMP4C, USP21, CTNND1, UBE2M, AC005519.1, CXorf38, LINC02955, C4orf46, ENSG00000282933, TEKT3, GPR21, AC087388.1, UXS1, TUBGCP3, NUCKS1, SLC25A21,
MSANTD2-AS1, ENSG00000236580, LINC02243, MAN1A1, GRAMD4, AC096536.2, ENSG00000251553, ENSG00000237438, RNU6-218P, POC1B-GALNT4, MIA2-AS1, RPF1, CDK3, ENSG00000269811, PHTF2, WFS1, SIRT2, AC022211.3, ENSG00000233255, ENSG00000272145, AC116366.1, PDS5A, MLLT11, MTCO3P27, LINC02011,
TPP1, COL13A1, CSNK1D, SCRT2, ENSG00000225169, CMTM8, ENSG00000280778, MYH14, ZNF441, STAG1-DT, TFAP2E, RN7SL198P, UTS2B, FOXL2NB, SLC25A16, FSTL3, ENSG00000213204, CD63, ENSG00000234177, NOB1, EPHX3, ATXN2L, MIR3975, ENSG00000232273, SLC17A9,
DBF4P2, OLFM3, ADAMTS3, USP14, PRMT1, RGS20, ACSM6, FGF22, ERFE, CLDN14, ENSG00000228782, CHN2, LOC124903254, RPL21P110, LOC124900372, MIR4422HG, ENSG00000233860, AC127029.2, LOC100287808, HSF2, PLAA, ENSG00000273618, YBX3, ENSG00000274730, LINC02487,
ZNF345, CLIC1, BZW1, SPART-AS1, ASNSP3, PTPRC, AC095057.2, ADCY10, MAP4K3, GSX1, GPRC5B, RAB5C, MAD2L2, RPL31P64, ZFYVE28, FLYWCH1, ENSG00000223791, AC015911.2, TEKTIP1, NIN, VCF2, MTRF1, LINC02289, ENSG00000248118, SSNA1,
MGC27382, ARFGAP1, RBKS, SLC67A1, DCLRE1C, MIR3659HG, HSPA1B, AP005273.1, RNA5SP384, SH3GLB2, GLYATL1-AS1, ARHGEF17, LOXL4, PLA2G15, RPL18, ANKRD22, RN7SL272P, SIX4, CLCA2, PRPF39-DT, TEAD1, RPL24P2, OASL2P, AL391834.2, LINC02492,
CDSN, IFT20, MAPKBP1, UBE2V2P4, TGFB3, BST2, TRBV5-3, CFAP298-TCP10L, PPP2R2A, DCAF15, ENSG00000260828, AC009065.1, TRIM6, NFIB, CTAGE7P, WASHC2C, PWWP3A, TMC5, LOC124903629, LINC01692, PNRC2, AC024614.2, ENSG00000265888, MARCHF10-AS1, ENSG00000280530,
ENSG00000227262, VPREB3, QKI, ENSG00000260519, EPG5, STYX, TLK1, AL135999.3, PTGES2, ENSG00000226441, LINC01890, ZBTB8A, RPLP0P10, LNCATV, ENSG00000277986, ENSG00000215447, PTTG1IP, TRIM59-IFT80, CYTH2, GLIS3, ENSG00000186184, SCO1, OTUD1, CHIC1, LINC00974,
TIGD6, PRADC1, ZNF366, ZNF410, NUBP2, COG5, RNU6-752P, NR4A3, ENSG00000257139, MTHFS, SLTM, PKD2, RPS6P17, RNU6-1219P, ENSG00000263307, SRR, LINC02982, LINC01013, HSPA5-DT, HSD3BP2, ENSG00000245750, INCA1, LRP10, SPIRE1, ENSG00000257489,
SLC35H1, EFNB2, MIIP, TMEM106A, MIR6740, OSBP2, MCOLN1, AC019254.2, CNOT11, L3MBTL4, ARHGEF15, LINC02614, ENSG00000253975, LOC105373496, HEATR3, AC084125.4, PRRT1B, KCNAB1, NOD1, PTGES2-DT, TRBV23-1, TTC7A, ENSG00000279829, AL359636.1, SEC31A,
EIF2D, ENSG00000256500, ENSG00000272734, AL137796.1, ENSG00000271853, NKX2-1, IL1RAP, ENSG00000225857, LOC105371143, AL645939.4, CRYBA2, GMDS, DAP-DT, ENSG00000213707, TTC38, DPF3, AL353612.1, RDH10-AS1, SYT9, SNPH, ENSG00000250938, ENSG00000259775, LOC124902860, ASB8, DNAH17,
ENSG00000276496, YIPF6, ENSG00000239544, ENSG00000267750, ENSG00000279881, ENSG00000230372, ENSG00000267653, AC243773.1, CD320, ENSG00000258197, AL583810.3, FMO4, DCK, LAMB3, RPL13, FCN3, HERC6, MIR1915, RPL23, SLC16A5, RABGGTB, RSBN1L, IRAG1-AS1, CD82, ENSG00000279576,
ENSG00000280148, ENSG00000267337, ENSG00000204003, CRTAM, RRS1, SNX10, NUDCD1, AC005034.5, AC020911.1, TBCC, SLC38A12, ADAP1, ENSG00000230295, ENSG00000267676, KRTAP5-5, GRIK1-AS3, BLVRB, ZNF277-AS1, MIR4743, IFIT5, AL109741.3, AKNAD1, ERICH1, CLDN23, ENSG00000244559,
RN7SL668P, FSIP2, MYO1C, ATP1A1-AS1, SNORA57, ADRA1A, PARP11, RBM4B, ODAPH, ANGPTL3, TRIP11, LENG8-AS1, LOC101928940, MAP6, ATXN7L3B, LINC01960, DMC1, LINC02872, DNAAF4-CCPG1, AC073333.1, MTND2P17, PITPNB, RAB21, TTLL12, LINC01433,
CD34, RNU6-116P, LAMA5, ROGDI, AC007879.2, ST3GAL1, ENSG00000241788, RNA5SP130, B3GALT5-AS1, C1orf174, SMIM10L2B, TMEM131L, GINS4, AC074050.3, CUEDC2, PUF60, NR3C2, HOOK2, AC113194.1, ARHGAP29, TRIM68, ROPN1L, ENSG00000232756, AC079790.1, APLF,
MMUT, AC015819.2, FBLN1, H2AC7, AC092171.2, RSPH3, IQCE, SH2D4B, GUCY1B1, ENSG00000267120, SSBL5P, PLAAT5, ENSG00000226419, AC025154.1, SLPI, RPS7P1, RPS4XP13, DTNA, GALC, KDELR2, RAPGEFL1, EXOSC2, CAB39L, YIPF3, ENSG00000259424,
ENSG00000257114, ZSWIM1, AL021707.8, ICE1, ENSG00000257921, SFTA3, RAB3C, LNX1-AS2, MIR4446, IL6ST, EBAG9P1, AL365436.2, CERS1, NUDT2, NMU, TLE2, RN7SL105P, LOC101929297, REEP4, LOC124905269, MEST, PNMA2, RALBP1P1, KCNT1, CSTA,
FIS1, SDHAF4, ENSG00000265907, FBXO31, BHLHE23, ZNF516-DT, DSCR8, WWTR1, BUD31, MIR22HG, GARS1, AC008764.7, TUBAL3, UTP25, SNORD23, ENSG00000197182, FRMD4B, MTMR8, LY9, ENSG00000279447, RNU6-1034P, AL049840.3, MIR4310, AC008403.3, AC104984.1,
ENSG00000242537, ZNF407, SEMA4F, C19orf33, AC112907.3, CTSW, CALCOCO2, ENSG00000278513, ENPP2, LOC100289037, RPS21P7, ABT1, PIP5K1C, GADD45GIP1, RNF167, KIF1C, KRCC1, CCDC77, SNORA17B, LRIG3, AFF3, LEF1, TBX6, ARL5C, MON1A,
PLXND1, EXOSC10, ENSG00000257342, ENSG00000223847, PCSK7, VAX1, RRM1, CCDC196, ENSG00000272662, TRIM6-TRIM34, UGT3A2, RNU6-64P, FAM120C, LOC124904152, AC009133.2, MYLK, ENSG00000227776, AC137579.1, CDC6, PTER, NGEF, RNF216, INPP1, SBNO1-AS1, ENSG00000279257,
MIS18BP1, PANX2, AL356387.1, ENSG00000165121, DIABLO, CCSAP, AC011374.2, CHCHD3, SRGAP3, PRUNE2, MITD1, MIR4645, ADAM23, LINC00501, MIR7977, ZNF506, ENSG00000234384, RNA5SP139, ENSG00000280312, TASOR, CX3CL1, ENSG00000235438, CLDN11, NPAS2, AC004691.1,
FOXRED2, IL12RB1, KRT16, SIGLEC8, ENSG00000224815, ZNF358, HADH, SLC25A39, ZMAT4, SLC11A2, PABIR1, MIR202HG, AC011511.3, IGHV1-67, C9orf78, ZNF182, AFG2B, ATP5MF, CEACAM21, GHET1, ENSG00000248015, P2RY6, SPTLC1, ICAM1, HCN2,
LSM5, LINC00964, AL451070.1, AC020558.1, MRFAP1L1, AL512380.1, MINDY2-DT, PYCR3, ZCCHC7, SFT2D1, AR, B3GALT2, ELMO2, CACNG2, EXOC8, ENSG00000239332, CFTR, RASL10B, CAMK1G, OR8B8, RNVU1-6, MIR548AY, IDH1, NME4, LOC390251,
AC079834.2, DLG4, NCKAP1, ENSG00000238094, ENSG00000267416, COPE, ENSG00000260932, ENSG00000205794, AC013553.3, ECHDC2, TVP23B, SLC39A12, RNU7-7P, AL031665.2, ENSG00000256969, RANBP10, TMEM11, ZNF833P, ENSG00000259717, AL136115.1, TBILA, ZMYND10, WBP11, SLC60A2, PAXIP1-DT,
LYPD5, ZSWIM2, NIT2, AP1M2, AC090409.1, COX8A, CETN2, GRIA4, ENSG00000253460, ENSG00000249738, VTRNA1-3, MDFI, NOC2L, EHMT1, FAM87B, H2BC9, USP49, YTHDC1, RNA5SP307, GALNT6, PMF1-BGLAP, AC105094.2, YPEL5, RAN, ENSG00000232098,
FBXL8, LOC124901990, LRCH1, SCUBE1-AS1, ENSG00000276055, RARG, AC005393.1, ENSG00000236352, BICRAL, POLR3E, ADGRF5P1, XYLB, ATP6V1B2, REL, CDPF1, RXFP4, RPL17-C18orf32, ENSG00000231409, AC024575.1, LOC124904332, RNU6-951P, EYS, MARS1, AC023830.2, PLB1,
AL590666.1, ARPC5, IL12A-AS1, SLC44A3-AS1, AC006946.2, LINC00904, MYOF, TEDC2-AS1, SFT2D3, NDUFS3, IMMP1L, AQP5, CELSR3, AC140725.1, ENSG00000280188, MIR616, YPEL1, G0S2, LOC101926964, ENSG00000250592, SNORD12C, OR5BL1P, ENSG00000277502, NHSL1, ZSCAN16-AS1,
DPEP3, RNF186-AS1, SYCE3, ZNF184, LOC124901499, CLN8, AGAP2, ADARB1, CDCA7L, MRPS33, PA2G4, LOC124904434, AL359878.1, AK7, MIR3166, SCML2P1, KATNA1, ABO, AC016027.1, AC005789.1, OR10S1, STT3A-AS1, ENSA, IGSF3, CDH11,
RNU6-607P, JADE2, NOX1, AC009305.1, EXOC4, KANSL1-AS1, ENSG00000266312, ENSG00000250672, ATP2A3, NAV2, PAPOLA, SCO2, PMPCA, ENSG00000182257, ENSG00000278292, AL359182.1, TRG-AS1, ZNF174, TNS2, VAV1, SNORA6, ENSG00000266904, SYT17, SMUG1, ENSG00000267110,
AL078587.1, AC243547.2, CHIT1, NSUN5, PPP1CA, ZNF823, CYP2U1, SNORA80B, LINC01508, LOC105370941, SEC13, AL008718.2, NHERF1, AC074044.1, MAN1C1, KAZALD1, DHFR, ENSG00000238287, ENSG00000224334, ENSG00000249846, RABGGTA, ENSG00000273784, ENSG00000256128, ENSG00000215158, AL162231.2,
ENSG00000278638, CATSPERT, ENSG00000234688, SNX11, CEBPA, ENSG00000270689, SF3A1, ALDH3B2, SRRT, AL590609.3, ENSG00000255400, CXCL3, ENSG00000239978, SLC2A13, AC069148.1, SFN, SPEG, DENND3, PAFAH1B2P2, RBM45, ENSG00000268148, MUC4, ENSG00000259416, SLCO5A1-AS1, ADGRL1,
ENSG00000257539, ENSG00000259632, SYNRG, ENSG00000225510, FOLR3, SCARB2, UMAD1, ENSG00000243024, ESYT3, ENSG00000188365, SAA1, LHFPL2, AP4S1, TLE4, BRMS1, ENSG00000244422, AL391863.2, AC087222.1, ZFPL1, ZNF699, AP1B1P1, TRIM66, LINC03014, HNRNPU, MAMDC2-AS1
